# ESTAZOLAM

Organism: Homo sapiens
Source: Harmonizome dataset DGIdb Drug Targets 2026
Set type: drug
Association: protein-drug associations by data aggregation and curation
Measurement: association by data aggregation

A triazolo[4,3-a][1,4]benzodiazepine having a phenyl group at position 6 and a chloro substituent at position 8. A short-acting benzodiazepine with general properties similar to diazepam, it is given by mouth as a hypnotic in the short-term management of insomnia. (Chemical Entities of Biological Interest Ontology, CHEBI_4858)

Genes (23):
BRD3, CREBBP, GABRR2, GABRR3, GABRR1, GABRE, GABRG1, GABRD, GABRB3, GABRB1, GABRG2, GABRP, GABRB2, GABRG3, BRD4, TSPO, GABRA3, GABRA2, GABRA5, GABRA1, GABRQ, GABRA4, GABRA6

Link: https://dgidb.org/results?searchType=drug&searchTerms=ESTAZOLAM
